Gene list: ends
Species: Homo sapiens
Database: Harmonizome dataset GeneRIF Biological Term Annotations
Set type: biological term
Association: gene-biological term associations from literature-supported statements describing functions of genes
Measurement: association by literature curation

Genes (151):
ABCA3, ACD, ACTR2, ACTR3, ADORA2A, ADRB2, AGO1, AGO2, AICDA, AKAP9, APC, APEX1, APOA1, APOBEC3G, APP, APTX, ATAT1, ATM, AURKB, BCL2L1, BCO1, BLM, BRCA1, BRCA2, CAP1,
CDC73, CDH5, CELF1, CENPE, CENPF, CEP162, CEP250, CEP68, CFH, CHEK1, CKAP5, CLASP1, CLASP2, CNTLN, CREB3L1, CRHR1, DCLRE1C, DCTN1, DCX, DFFB, DIAPH3, DICER1, DNA2, DNAH12, DNMT3L,
DYNC1H1, EME1, EVL, EWSR1, EXO1, FANCD2, FCER2, FHOD1, FOXE1, FSHR, GHRH, GHSR, GPR39, H2AX, H3-4, IGF1, KALRN, KIF13B, KIF18A, KIF2A, KIF2C, KIF4A, KIT, KLRD1, LEP,
LIG4, MAPK14, MAPRE1, MAPT, MIR20A, MIRLET7A1, MRE11, MTUS2, MUS81, NAV1, NBN, NCAM1, NCOA6, NDC80, NEK2, NHEJ1, NTSR2, NUF2, NUMA1, NUMB, PAFAH1B1, PDGFB, PHLDB1, PHLDB2, PNKP,
POLL, POLM, POT1, PRC1, PRKDC, PTBP1, PTBP2, PYY, RAD50, RANBP2, RBBP8, RIGI, RPA1, SELP, SEPTIN7, SETMAR, SKA1, SLC6A3, SNCA, SORBS2, SPECC1L, SPECC1L-ADORA2A, SPIRE1, SSB, STIM1,
STMN2, TDP1, TERF1, TERF2, TERF2IP, TERT, TINF2, TMOD3, TP63, TPP1, TRA, TRD, TRG, TRIO, TRMT10C, TSN, UNG, USB1, VIL1, WRN, WRNIP1, XIRP1, XRCC4, XRCC5, XRCC6,
ZNF365
